Pathway: Carboxyterminal post-translational modifications of tubulin
Species: Rattus norvegicus
Database: Reactome, Enrichment Map gene sets
Identifier: 10186785
Note: members projected from human orthologs

Genes (12):
- Ttll2 (tubulin tyrosine ligase like 2)
- Ttll3 (tubulin tyrosine ligase like 3)
- Ttll6 (tubulin tyrosine ligase like 6)
- Ttll4 (tubulin tyrosine ligase like 4)
- Ttll12 (tubulin tyrosine ligase like 12)
- Ttll13 (tubulin tyrosine ligase like 13)
- Ttll5 (tubulin tyrosine ligase like 5)
- Ttll10 (tubulin tyrosine ligase like 10)
- Ttll8 (tubulin tyrosine ligase like 8)
- Ttll7 (tubulin tyrosine ligase like 7)
- Ttll11 (tubulin tyrosine ligase like 11)
- Ttll9 (tubulin tyrosine ligase like 9)
